Organism: Homo sapiens
Source: CellMarker 2.0
Tissue: Lung
Condition: normal

Marker genes (1):
- VWA1 (von Willebrand factor A domain containing 1): experiment (PMID 34030460)

Cell type: Systemic–venous endothelial cell, Lung
Papers: Integrated Single-Cell Atlas of Endothelial Cells of the Human Lung. Circulation 2021 (PMID 34030460)
